GO term: matrilin complex
Species: Homo sapiens
Database: Gene Ontology annotations
Description: A cartilage extracellular matrix complex that mediates interactions between major components of the extracellular matrix such as collagens and proteoglycans and contributes to their fibrillar network. Exists as an obligate homotrimer.
Identifier: GO:0120216
Parent terms: is a extracellular protein-containing complex; part of non-collagenous component of interstitial matrix
Aspect: cellular component
Evidence codes: IDA direct assay; IEA electronic annotation

Genes annotated directly (4):
- MATN1 (matrilin 1): part of, IDA PMID:29310791; IEA
- MATN2 (matrilin 2): part of, IDA PMID:29310791; IEA
- MATN3 (matrilin 3): part of, IDA PMID:29310791; IEA
- MATN4 (matrilin 4): part of, IDA PMID:29310791; IEA
